Highly expressed in Endothelial cell brain microvascular
Mus musculus, miEAA, Cellular miRNAome Highly expressed mature

microRNAs (9):
- mmu-let-7i-5p
- mmu-miR-151-3p
- mmu-miR-21a-5p
- mmu-miR-100-5p
- mmu-let-7f-5p
- mmu-miR-10a-5p
- mmu-miR-126a-3p
- mmu-miR-10b-5p
- mmu-miR-30a-5p
